Organism: Homo sapiens
Source: miEAA, NPInter mature

microRNAs (59):
- hsa-miR-892c-3p
- hsa-miR-302a-3p
- hsa-miR-152-3p
- hsa-miR-218-1-3p
- hsa-miR-500b-5p
- hsa-miR-299-3p
- hsa-miR-93-3p
- hsa-miR-4295
- hsa-miR-488-3p
- hsa-miR-30b-3p
- hsa-miR-526b-3p
- hsa-miR-519d-3p
- hsa-miR-323a-3p
- hsa-miR-320c
- hsa-miR-4458
- hsa-miR-301a-3p
- hsa-miR-196b-3p
- hsa-miR-320b
- hsa-miR-455-3p
- hsa-miR-20b-3p
- hsa-miR-450a-1-3p
- hsa-miR-302b-3p
- hsa-miR-4770
- hsa-miR-384
- hsa-miR-370-3p
- hsa-miR-106b-3p
- hsa-miR-136-3p
- hsa-miR-33a-3p
- hsa-miR-362-5p
- hsa-miR-4429
- hsa-miR-6088
- hsa-miR-130b-3p
- hsa-miR-6893-3p
- hsa-miR-3529-5p
- hsa-miR-3666
- hsa-miR-106a-3p
- hsa-miR-3118
- hsa-miR-33b-3p
- hsa-miR-454-3p
- hsa-miR-877-3p
- hsa-miR-324-3p
- hsa-miR-301b-3p
- hsa-miR-138-2-3p
- hsa-miR-6884-5p
- hsa-miR-520c-3p
- hsa-miR-22-3p
- hsa-miR-30d-3p
- hsa-miR-520b-3p
- hsa-miR-143-3p
- hsa-miR-302d-3p
- hsa-miR-130a-3p
- hsa-miR-6504-3p
- hsa-miR-494-3p
- hsa-miR-499a-3p
- hsa-miR-379-3p
- hsa-miR-489-3p
- hsa-miR-542-3p
- hsa-miR-493-5p
- hsa-miR-30e-3p

microRNA set: ANKHD1-EIF4EBP3
